Cupriavidus necator: curated Gene Ontology annotations
Source: UniProt-GOA
Evidence codes: EXP inferred from experiment; IDA direct assay; IGI genetic interaction; IMP mutant phenotype; ISS sequence or structural similarity; TAS traceable author statement

2-methylcitrate dehydratase activity (molecular function, GO:0047547)
- prpD (2-methylcitrate dehydratase): enables, IDA PMID:11495997; enables, ISS

2-methylcitrate synthase activity (molecular function, GO:0050440)
- prpC (2-methylcitrate synthase): enables, IDA PMID:11495997

2-methylisocitrate dehydratase activity (molecular function, GO:0047456)
- acnM (Aconitate hydratase A): enables, ISS

4 iron, 4 sulfur cluster binding (molecular function, GO:0051539)
- acnM: enables, ISS

4-hydroxybutyrate dehydrogenase activity (molecular function, GO:0047577)
- gbd (4-hydroxybutyrate dehydrogenase): enables, EXP PMID:31981617

aconitate hydratase activity (molecular function, GO:0003994)
- prpD: enables, ISS
- acnM: enables, IDA PMID:11495997

citrate synthase activity (molecular function, GO:0036440)
- prpC: enables, IDA PMID:11495997

intramolecular oxidoreductase activity, transposing C=C bonds (molecular function, GO:0016863)
- Q937N7 (2-methyl-aconitate isomerase): enables, IDA PMID:11495997

mRNA 3'-UTR binding (molecular function, GO:0003730)
- acnM: enables, ISS

mRNA binding (molecular function, GO:0003729)
- acnM: enables, ISS

magnesium ion binding (molecular function, GO:0000287)
- prpB (2-methylisocitrate lyase): enables, ISS

methylisocitrate lyase activity (molecular function, GO:0046421)
- prpB: enables, IDA PMID:11495997

nitric oxide reductase activity (molecular function, GO:0016966)
- qnorB (Nitric oxide reductase QnorB): enables, IGI with UniProtKB:Q46R31 PMID:9352929

nitrite reductase (NO-forming) activity (molecular function, GO:0050421)
- nirS (Nitrite reductase): enables, IMP PMID:9023961

propionate catabolic process (biological process, GO:0019543)
- prpC: involved in, IDA PMID:11495997
- prpD: involved in, TAS PMID:11495997
- Q937N7: involved in, IDA PMID:11495997
- prpB: involved in, IMP PMID:11495997
- acnM: involved in, TAS PMID:11495997

tricarboxylic acid cycle (biological process, GO:0006099)
- acnM: involved in, TAS PMID:11495997
